microRNA set: CD4-positive alpha-beta T cell cytokine production
Species: Homo sapiens
Database: miEAA, miRPathDB GO Biological process mature

microRNAs (1):
- hsa-miR-223-3p
